Set: single-stranded DNA binding (GO:0003697)
Organism: Danio rerio
Source: FishEnrichr library GO Molecular Function 2018
Set type: genes annotated to a Gene Ontology molecular function

Genes (39):
- aptx (aprataxin)
- blm (BLM RecQ like helicase)
- brca2 (BRCA2 DNA repair associated)
- cdc45 (CDC45 cell division cycle 45 homolog (S. cerevisiae))
- cnbpa (CCHC-type zinc finger, nucleic acid binding protein a)
- ctc1 (CST telomere replication complex component 1)
- dmc1 (DNA meiotic recombinase 1)
- ercc1 (ERCC excision repair 1, endonuclease non-catalytic subunit)
- ercc4 (ERCC excision repair 4, endonuclease catalytic subunit)
- ercc5 (ERCC excision repair 5, endonuclease)
- fbh1 (F-box DNA helicase 1)
- LOC101887157
- lonp1 (lon peptidase 1, mitochondrial)
- mcm10 (minichromosome maintenance 10 replication initiation factor)
- meiob (meiosis specific with OB-fold)
- mlh1 (mutL homolog 1, colon cancer, nonpolyposis type 2 (E. coli))
- mlh3 (mutL homolog 3 (E. coli))
- msh2 (mutS homolog 2 (E. coli))
- msh3 (mutS homolog 3 (E. coli))
- nabp1a (nucleic acid binding protein 1a)
- nup35 (nucleoporin 35)
- pms1 (PMS1 homolog 1, mismatch repair system component)
- pms2 (PMS1 homolog 2, mismatch repair system component)
- polr2d (RNA polymerase II subunit D)
- polr2g (RNA polymerase II subunit G)
- prim1 (DNA primase subunit 1)
- prim2 (DNA primase subunit 2)
- rad51 (RAD51 recombinase)
- rbbp8 (retinoblastoma binding protein 8)
- recql4 (RecQ helicase-like 4)
- rpa1 (replication protein A1)
- rpa2 (replication protein A2)
- rpa3 (replication protein A3)
- ssbp1 (single-stranded DNA binding protein 1)
- tdp1 (tyrosyl-DNA phosphodiesterase 1)
- tdp2b (tyrosyl-DNA phosphodiesterase 2b)
- tsn (translin)
- tsnax (translin-associated factor X)
- xpc (xeroderma pigmentosum, complementation group C)
